# specification of carpel identity

Organism: Arabidopsis thaliana
Source: Gene Ontology annotations
Aspect: biological process
Evidence codes: IMP mutant phenotype

The process in which a floral organ primordium acquires the carpel identity. Identity is considered to be the aggregate of characteristics by which a structure is recognized.

Genes annotated directly (1):
- KNAT2 (homeobox knotted-like protein): acts upstream of or within, IMP PMID:11487688

Identifier: GO:0010094
Parent terms: is a specification of floral organ identity; part of carpel formation
